Transcription factor: GRHL2 (grainyhead like transcription factor 2)
Species: Homo sapiens
Database: ChEA3 tissue library, fibroblast
Content: genes co-expressed with the factor in samples of this tissue

Co-expressed genes (300):
ESRP1 LIN28B ADD2 ACVR2B CHD7 NR6A1 CTAGE7P EIF4BP9 TRIM71 POU2F1 PROM1 NKAIN1 USP44 GABRB3 CRIPTO GRID2 CECR2 MAL2 PHF21B SLC7A3 SALL4 HLA-DPB2 CXADR TET1 SEPHS1
IGF2BP1 KDF1 VWDE FGFR2 F11R JARID2 TDRP TRIM24 AIF1L NANOG PHC1 CAMKV TTC9 JADE1 SYT6 SORL1 STRBP SALL2 DGKK NPY1R CCDC88C L1TD1 LIN28A RP4-673D20.6 ADGRV1
PROKR1 ZPLD1 WNK3 JPH1 LCK VRTN EPCAM RP11-520B13.8 CRIP3 LRRN1 CTSV CHST4 INPP5F MYCN PTPRZ1 COBL ZNF462 HCN4 FHIP1A ZFP42 FZD3 TC2N CALB1 RAB25 P2RY1
HTR7 RBPMS2 FAM169A HSD11B2 SEMA6A ENTREP1 EPHX3 TMEM125 FGFBP3 TUNAR CGNL1 RP5-1155K23.4 THEMIS B3GALT5 SINHCAF RP11-255H23.2 KLKB1 PREX2 C13orf42 GLDC CCND2 VANGL2 GABRP BEND4 FHDC1
DENND1C KDM6A PHC1P1 PIM2 IQGAP2 AASS SYT2 DUSP16 SMARCC1 TERF1 CBLC RASL11B CKMT1A LEMD1 RCC2 HOOK1 FNBP1L UGT3A2 PLCH1 FAR2P2 CD24 PRSS45P VASH2 ARID3B ADCY2
CUX2 IGSF21 PLA2G3 KCNQ2 SNRPN ROR1 RP11-78F17.3 MAP7 CDH3 SMIM24 AP1M2 GABRQ GCNT2 UNC13A NASP RP11-313J2.1 PLEKHG4B NLGN4X EPHA1 FABP6 CACNA1B MYO5C RBM47 AIF1 SBK1
CBX2 KIF21B CADM2 RP5-862P8.2 CYCSP35 MDN1 BLM HMGB3 TTLL4 N4BP3 VN1R51P ZDHHC22 PRKX PRKCQ IGSF9B TUBB2B PCDH1 GPR19 IL17RD SCG3 CNMD TESMIN OR13K1P PROKR2 CDH1
SPINT1 NELL2 FAM178B MYSM1 IGDCC3 WNK2 CLDN6 NECTIN1 PAICS NLN PAK1 TMEM151B DSG2 TOX3 CKMT1B MROH3P EMX1 RP11-547M24.1 CLDN7 KDM1A B3GNT7 DSC2 KLHL23 BEND3 JMJD1C
AFDN STOX2 CALN1 AC018641.7 KCNK5 PHLPP1 POLR3G EPB41L4B GRIK5 RP11-284L19.1 GRK3 ARFGEF3 PRDM14 CACNG5 AK4 PCDH11X HLA-DPA3 PDE7A MRPS18AP1 ZNF732 STK33P1 ZNF423 CACNA2D2 SMPDL3B SEMA4D
NDUFB8P1 KDR RAB11FIP4 CRABP1 ZNF74 STK26 RYR2 SOX13 ZBTB39 SPTSSB MBTD1 PROK2 HAS3 GPR139 ACACA ATP1B2 MYADML PALD1 KCNG3 FAM124A CDRT4 FAM220CP RIMS4 DNMT3B RP11-255A11.4
ZIC2 LINGO1 TENT5B RCOR2 ZSCAN10 SELENOV IGF2BP3 TICRR PRSS8 GALNT17 GALNT8 PRSS42P RIMS3 USP28 GRB7 USP9X PAIP2B ST6GAL1 ZNF93 ANKRD18CP XKR7 CGN LRBA CYP2S1 H1-6
HTR2C LRP8 UGT8 CORO2A MEX3A WSCD1 EIF4EBP2 NLRP2 ALMS1 TSTD1 ZNF525 TEX15 GPRIN2 PDZD4 NSUN7 GLS2 TAFA4 GRIP1 ADGRG5 FXYD6 ZNF208 AC010975.2 OR5AW1P GRPR PPM1H
